Gene set: HS 578T
Species: Homo sapiens
Database: Harmonizome dataset Klijn et al., Nat. Biotechnol., 2015 Cell Line Gene Expression Profiles
Set type: cell line
Association: gene-cell line associations by differential expression of gene across cell lines
Measurement: gene expression by RNA-seq

High expression (866):
BNIP3L, KCTD20, GBE1, FBLIM1, FHL1, OXSR1, TMEM45A, ARLN, LPP, RARB, PPP2R5B, CCDC81, PDIA5, KCTD9, NEXN, LNPK, TRPC1, SCG5, MBNL1-AS1, CRISPLD2, GNG12, CCN2, PIGK, ASTE1, TAGLN,
MTMR2, TMEM50A, LOC100506990, ACTA2, ARF4, LMOD1, CFAP96, XXYLT1, MYL9, FERMT2, RRAGA, IRAG1, LTBP1, PHETA2, COL5A3, CPQ, SLC25A32, COX7A1, RNF11, DIPK1A, RAB23, ITGA5, CALD1, LRP12, TPM4,
LEPROT, STC2, ZC2HC1A, PRECSIT, PTGFRN, CCDC80, GLIPR1, P4HA1, CNN1, TMEM43, SAMTOR, KDELR3, FBXL5, SLC12A8, PEX2, LOC100507156, LIMS2, SUGCT, CLIC4, VPS37A, BNIP3, ILK, SERAC1, KCTD11, STX12,
LOX, GPX8, PGM1, B4GALT2, FHAD1, DPH3, ANO10, GALNT1, PDLIM5, GYS1, P4HA2, PKD2, SEC22A, FKBP14, WFDC21P, EFEMP2, CMSS1, UGP2, TBC1D23, HSD17B6, SYNC, CAP2, DOCK7, ZNF699, BPNT2,
SPOCD1, BPGM, TMEM167B, DOCK5, TPM2, DIXDC1, TRAM2-AS1, SUN2, HAUS6, ARHGAP31, SCP2, PEAK1, DNAPTP3, SSPN, ARFGAP3, TMX3, MAPRE2, NEXN-AS1, SNX7, CILK1, CCDC50, CYTOR, SYT15, TWSG1, LOC124685,
KATNAL1, SEC24D, LOXL2, GXYLT2, PMM1, EXT1, MAP3K7CL, IGFBP7, DUBR, PLOD2, FBN1, ATP2C1, TGFB2, BST1, B4GALT4, PLOD1, RYK, RAB2A, NTN4, C8orf58, BTN2A1, SERPINH1, BBX, CALU, OXTR,
YWHAH, COPZ2, RPS6KA2, ANKRD37, HSPB6, ATG9A, LOC100288181, C11orf24, FAM162A, NREP, GEM, GNB4, GPR156, TVP23B, AVEN, HECW2, DIPK2A, COL16A1, ROR1, FAM114A1, ACVR1, ANKRD13C-DT, ACOX3, RABL3, FHL2,
RSU1, CEMIP, UBE2V2, CA5B, TRAM2, CRYBB2P1, NPR3, CNPY4, PGRMC2, EEF1AKMT3, SGTB, JAZF1, GPR176, APLN, MRAS, FAM229B, TGFB1I1, SPOCK1, SEC23A, SLC35A5, PDE5A, JAG1, VAMP3, SGCE, TERF1,
ZBED11, CDCP2, DPYSL2, ATL3, TEX28, RIOK3, CBLB, LOC100507460, DYNC1LI1, NDEL1, MBNL1, DSTN, GARRE1, TMEM14A, ADH5, FAM47E-STBD1, CCDC92, ATXN1, AZI2, COL1A1, CAPZB, CA9, INHBE, MTMR9, MN1,
IL6ST, DHDDS, STBD1, C1R, SLC26A4, RNF215, RABGEF1, SCUBE3, DDAH1, INE2, PALLD, PDLIM2, MMP19, SCARA3, BACE1-AS, CYB5R3, ADM, TMEM234, KRR1, MOCS2, RSRC1, TMEM158, ARID5B, FSTL1, RND3,
SEC61G, EHD2, ARB2A, GPAM, FBXO9, POFUT2, AP4E1, DAB2, ZNF148, TNFSF12, PCOLCE, PARP3, PRELID2, PANX1, HSBP1, ANKH, DEPTOR, ZBTB8A, SEMA4F, ACAA2, HEG1, EOGT, LOC100506870, CENPQ, HLA-L,
GTF2IRD1P1, POLR3D, CERCAM, TNFRSF10D, NPR2, RFTN1, SLC39A14, DDR2, PDK1, P3H1, FYTTD1, TPM1, PLPPR2, PPP3CC, PCOLCE-AS1, KIAA1191, CCN1, MIR4743, BOC, CREB3L1, BACE1, DENND5A, HOOK3, TNS1, FNDC5,
ALDH1B1, NIM1K, LOXL3, SGCB, VCAN, DNAJB4, LOC100289097, CHSY1, TCAF2, MBTPS1, RHCE, SNX16, CDC42EP3, PRCP, ATP13A3, SOCS5, YIPF5, CPOX, KLF10, CATSPERH, DERL1, PXDC1, SBSPON, DCAF13P3, CLTCL1,
TAF13, ADAMTS4, SPAG8, SLMAP, SPARC, SELENOM, DCTN6, POGLUT3, CAP1, STAM2, MAP1LC3B, CMPK1, PSD3, TMED7, TBC1D19, CDCA2, RNF145, SHOX2, PRICKLE2, MFN1, PPP2CB, MXRA8, SBDS, FBXO42, SLC17A7,
ERFE, RECK, NIPAL2, PDHB, STPG4, REXO2, NUDCD1, ALDH1L2, GBP1, FZD4, RGS5, ADGRA2, INKA2, TICAM2, IER3, FBXL13, ANGPTL4, TRAF5, ICMT, CZIB, OSMR, P2RX6, COL6A2, OPN1SW, RFLNB,
RBPMS, LY6K, COL5A1, LOC730101, STARD3NL, PCSK7, SLC6A9, SNX32, PITPNB, FEZ1, MIR3682, EVI5, SEC31A, IFT25, LOC645405, ULBP1, MFAP2, ADM2, PIP4P2, KLHL5, ZNF70, ARMC1, GAL3ST4, LOC100652768, FHIP2A,
NRBP2, LRRN4CL, TMEM230, CRIM1, ZBTB47, CSRP1, EMILIN2, DEGS1, FKBP9, SLC1A1, EMILIN1, SMIM3, MAN1B1, CIDECP1, RBFOX2, SPAG4, YEATS2, RPLP0P2, TXNDC15, SERTAD2, PAM, ST3GAL3, MEA1, SPECC1L, ARL6,
CRPPA, TTPAL, ACTR3, PLXDC1, TOR1B, PGF, SH2D4A, MIR423, DNAJB5, CHMP7, THOC5, YWHAEP1, BMERB1, HSPA13, HGSNAT, C3orf18, MACIR, CFL2, SMAD5-AS1, NAPG, PCGF5, IER3IP1, LMAN1, NEK10, POFUT4,
PNMA2, ADAMTS6, DEPP1, PPP1R12A, C1orf198, SHISA4, TBCEL, ZYG11B, CTIF, ANXA6, RNF115, CIART, GLT8D1, TRAM1, NLGN2, CSGALNACT2, EIF5A2, GADD45A, CLVS1, PIK3C3, MYL6, VKORC1, COMMD2, GNAI3, LOC100287290,
ARSK, MYL12A, HIF1A-AS2, LAPTM4A, PICALM, MANBA, IKBIP, SEC13, MYLK-AS1, SRR, GLT8D2, ABI3BP, PLCB1, LOC285819, NTAQ1, PARVA, AIDA, ZHX1, MAP4, COMMD7, GPR146, CRSP8P, HIC1, LOC100507071, CLIP3,
ZCWPW2, FKBP7, ZDHHC2, FZD6, CD101, TMEM165, AKT3, NHSL1-AS1, PCDHB10, NKX3-1, RAP1A, SPDL1, RHOC, HYCC1, COL5A2, PARP8, LOC100507053, TCTA, CCSER2, ITGB1BP1, COL6A1, PIAS2, POTEJ, NAGA, C1S,
TMEM263, RB1CC1, JCAD, SYDE1, IQCJ-SCHIP1, RAD1, BCAP29, ZEB1, WHAMMP3, SLX1A, ITGB5, BOD1, MICAL2, TP53I11, LARP6, SUSD2, SLC25A34, AHR, NT5DC2, BRK1, GADD45B, CASS4, ENDOD1, KIF26B, SCHIP1,
BAG2, SH3GLB1, YWHAH-AS1, FLJ44635, COPB2, CCDC82, OTULINL, ARHGAP24, LZIC, CACNA1C, SEC22B, SEC22C, MYH9, PLEKHA3, EMC1, KCTD21, IL11, KALRN, SNX25, SEC61A1, GSTM1, SEPTIN5, INSIG2, HTRA2, PPIC,
BBS9, ANKRD13C, DIAPH3, GLIPR2, MTERF3, NPTN, HACD1, TRAK2, UBE2Q2, SLC4A7, NUAK1, CLDND1, VLDLR, WDR41, UFSP2, HILPDA, USP33, DEPDC1, NFIL3, CBR3-AS1, MIR210HG, NEK7, AK4, ARHGAP44, FEZ2,
RWDD2B, POTEI, EXTL2, MFSD1, FOXN3, EIF4EBP1, PPM1M, TANGO6, SNORD67, WASHC5, LRRC42, MIR2277, TMEM44, VIRMA, SRF, CBY1, STARD4-AS1, PBK, BIRC2, LOC100289361, SAXO2, SSC5D, LEPROTL1, FBXO25, ALCAM,
STAT1, LOC100294033, DHX29, SSR3, BMP1, MAP3K20, COG5, TPGS2, SYTL2, RRAS, SUSD5, MNMIP1, TPMT, VEGFA, CIBAR1, ITGA1, LOC728024, SKA1, FRRS1, RAB11FIP5, UBE2W, DCAF13, ACTR2, CSRP2, KIRREL3,
INTU, CSF1, ULBP2, CDC42, OTUD6B-AS1, MYO1H, B3GLCT, PCDHB14, GNAT2, JRKL, LOC644936, PLSCR3, LOC401010, PTPRM, GABARAP, PHF13, CTHRC1, WRN, IGFBP3, LOC645513, SHROOM2, MAP1A, ZNF812P, RIDA, DERL2,
PJA2, NARS1, PCNP, SH3BGRL3, PHF20L1, EPS8, PPP1R2, TMEM220, MLF1, MIR4720, TCP11L1, CA12, C12orf75, CSF1R, C1orf54, RHOQ, SEPT5-GP1BB, MYLK, DDHD2, MMP11, RNF122, ANKRD6, LAMA2, MAFF, WDR47,
SPATA31H1, SNX31, CAMK2D, NUP50-DT, SEPTIN7P2, ENY2, UBE2F, TADA3, RNF24, PKD1L1, MIR22, TRDMT1, ESCO2, MPLKIP, JOSD1, COPS5, DGCR11, ADPRS, PGBD1, ACADVL, OXR1, EFR3A, TRIOBP, ZNF175, TBC1D31,
ULK2, HMGCL, ELOC, NFIX, DPYSL3, PLPP1, SERPINE1, RMDN1, NRBP1, RNF181, KCTD10, GINS4, CNOT7, PVR, RAD18, HSP90AA4P, RNF7, MED8, LRRFIP2, LDB3, WDR48, TMED7-TICAM2, EFCAB14-AS1, RHOBTB1, NECTIN3,
MYH10, MEIS3, ATOH8, KRABD4, RPL23AP53, WHR1, BCYRN1, PINK1, PPME1, KCTD17, SAMD4A, DIP2C, ZNF271P, PCAT6, MIR4754, SACS, HAPLN3, ARHGEF7, ALDH7A1, FKBP10, ARL10, MIR4667, ATP2B4, NAGK, LEPR,
PTCHD3P1, MAP3K20-AS1, GPR62, UBE2E2, CIMIP2B, AOPEP, C4orf46, ACTA1, FAM91A1, PGBD3, VASP, CSPG4, CACNB4, PHTF2, ERLEC1, SHC4, TXNDC5, DSE, TMEM256-PLSCR3, PDLIM7, BLOC1S5-TXNDC5, AP3M2, CCDC88A, ATRN, ZNF654,
SNTA1, KPNA4, ATG10, GARS1, ASAP1, FLRT1, LOC145694, ITGA10, ACTRT3, SNORA23, STK38, RCN1, ZZZ3, PMP22, ZNF34, TMEM65, GOLGA7, ZRANB1, FBLN1, BMP6, SLC2A5, COMMD10, RAB5A, OSTC, AXL,
ARPC4-TTLL3, CENPN, NDRG1, GTF2E2, PAPPA, ABCD3, AP2M1, NEIL2, ZSCAN26, LRRC74BNL, APLF, NBPF3, ZCCHC17, MSANTD3, PLEKHO1, FNDC3B, TMEM200B, NBAS, RNASE4, RARS2, PIK3CA, LOC100128164, TCEA1, KCTD12, KMT5B,
STK17B, TSLIG3A, STIMATE, SUMO1P3, ROBO1, MYADM, RASGRP1, OSGIN2, ERAP2, PGM3, KIF20A, ARHGAP1, LUZP1, RASSF1, TRIQK, C5orf24

Low expression (715):
SLC25A33, CNNM3, PKLR, MTRNR2L8, BNIPL, MT-TN, WDR24, MT-CO1, BAZ2A, MT-TM, MRPL38, DNASE1L2, ANGEL1, LINC02210, LOC143188, ABCB9, ADAM8, GFM2, C15orf62, DNASE1, LINC00987, HEXD, CYSRT1, NEIL1, LOC344967,
MLST8, ZNF296, TREX2, KAT8, ARF2P, LOC642846, LOC728715, GDPD1, CRHR1, SNORD100, PDCD2L, ARHGAP27, MIR3615, C2orf15, ZNF646, FES, RPUSD1, TRIM11, LBX2-AS1, SMIM5, TSGA10, GIT1, GCHFR, C1orf35, RFTN2,
C6orf163, NLK, LINC00999, SPATA32, LOC100506257, CORO7-PAM16, FCSK, MT-TD, LOC100505620, SLC7A5P2, CHD5, PRDM10, ST20-AS1, ITPK1, FDXR, RNF224, PPP4C, USP21, LPAR2, DPY19L2P3, PSD, COX6A1, C2orf92, HEXIM1, SWSAP1,
HNRNPF, CCDC13, SLC25A5-AS1, RAB26, AP1G2, RNPS1, SP1, E4F1, TOB1-AS1, SART3, ASRGL1, MFSD11, NBEAL2, HELB, LOC100134368, CHERP, MGAT4A, SNAI3, DCAF7, DUS1L, LRRC37A3, TIGD3, TEX22, ST20, LOC100506114,
TUFM, GDPD3, MT-ND4L, MARS2, AKAP3, NHERF1, CCDC120, GGA3, TSEN54, GOLPH3L, TM7SF2, RANBP10, GRIP1, CTCF, NDUFAB1, ZNF513, RBM14, PJVK, AMBRA1, NUDT14, TDRKH, SARS2, TCAP, RFX1, PRR14,
LOC100287049, PPP1R26, TTLL4, NELFA, NOC4L, TOGARAM2, AKAP1, SNORC, HSPE1, NFYC, ERO1B, AFG2B, FAM199X, NMRAL1, NPRL3, CXADR, DHX35, LAS1L, SRRM2-AS1, EDC4, ZNF687, BRICD5, PRCC, PGAM5, LOC441124,
TAF4, FBRSL1, TMOD4, DNAJA3, E2F4, AFDN, NSDHL, SNORD42A, PTPRCAP, TBC1D30, MORN3, TMC6, FLVCR1, ABCA3, LOC692247, MIR658, TRAP1, SETD1A, HCFC1, ABCD4, LOC100294145, ITGB7, SMG1P1, LMNTD2, MYO15A,
SIRT7, LOC100130547, RNFT2, SLC4A11, MPZL3, GAK, SNHG7, RNF31, MRPL10, LINC00539, NAIF1, FASN, SNORD14A, FLAD1, POLR1B, ARRDC1, TOR2A, PNPLA7, MRPS34, MIR4721, MRPS2, TIMM17B, CORO7, DDX42, EBP,
TRAF7, LCOR, LOC100507258, SLCO4A1-AS1, LOC729737, ZNF689, EBLN2, BCL2L11, RNF44, CNOT11, PROSER1, DCAF8, TPD52, SAFB, CIAO1, RECQL5, MT-ATP6, SNORD97, TARS2, CLCN2, PCDH12, PAN3-AS1, MIR3610, TMTC4, SFSWAP,
AMDHD1, INTS3, UNG, DNAAF5, SLC35F2, FAM222B, INSRR, PCP2, NPIPB11, RDH13, HMGA1, FAM217B, MT-ND5, PDP2, NUBP2, LNX2, COQ4, TMEM80, ATP6V0C, OVGP1, KMT2D, TECR, NFATC2IP, JAG2, C10orf95,
PUS1, LRRC20, TPRN, RNF40, TGFBRAP1, LINC01061, ELOB, POU2F1, PRMT7, LOC100130428, CPSF6, CA14, LOC100129917, VASH1, TFAP4, METTL25B, NFRKB, LRRC45, SCAF4, MT1F, CIAO2B, C20orf204, KANSL3, LUC7L3, RNR2,
LRRC56, D2HGDH, ZNF561, SLC25A39, ARGLU1, BCL9, CHD4, POLR3E, SNORD18C, SLC5A6, RAPSN, ANTKMT, DDX23, CRTC2, TCP10L, ANKRD23, ATP11A, NDOR1, B4GALT6, PPCDC, PHKG2, JMJD7-PLA2G4B, SMARCD2, PYGM, ARMC7,
CYP2R1, F11R, SDR39U1, PPP4R3A, H2AC7, PPP1R10, ADCY4, FDPS, MON1B, DPH7, MRPL23, CCDC78, ALKBH1, CASKIN1, ZNF195, SNORD59A, DCST1, ISCA2, DDN, SRP68, WDR33, CLUHP3, TMEM86A, LOC100128908, SNORD18A,
SLCO4A1, PATL2, GCN1, COQ9, CLN6, RBM33, SMPD4, ADCK2, CAPN11, STK26, VARS2, CYP27B1, OAZ3, CCNJL, CELF1, RUNDC3A, SLC10A5, SNX10, HNRNPA3P1, ARHGAP27P1, SRSF2, LOC399900, MT-CO2, MT-TV, MYO15B,
SLC67A2, COASY, SLC18B1, SURF6, NNAT, HNRNPA3, ING5, USP30-AS1, SH2B1, SNORA56, FGF7P3, SLC37A4, MRM1, ZC3H4, GGA2, STAG3L3, KDM3B, CHD7, CRIPAK, MBD6, ADAR, METTL13, KMT2B, SNAPC4, HNF1A,
YBX3P1, HDHD3, PABPN1, PLAGL2, MRPL46, IL12RB2, ADAMTS13, HSD11B2, DDX28, ARAF, SVIP, SRCAP, SPSB3, GPS1, NDUFS3, RHPN1, GLYR1, STARD7, CDAN1, TAFAZZIN, FBXL14, CREG1, BPTF, PGP, MT-TL1,
FOXK2, CFP, USP36, HHEX, PASK, TRIM27, NRN1L, SNORD12C, GTF3C5, CKMT2, TMEM170A, ABCA17P, LOC401127, GFER, LDLR, EHMT1, TMCO6, CHRNB2, KANSL1, RRP1B, CLK2, SPRN, SLC7A5P1, MED28, TSACC,
COMTD1, GIGYF2, TYMP, ZNF467, PAGR1, TMEM33, RRP12, SYNGR2, SNORD27, GUSBP2, ACP6, TRIM41, PIM2, JMJD4, ASPSCR1, TMEM238, XAB2, CLUH, KIF21A, ISG20L2, GUCA1B, NRG4, RNF208, CHD8, MTHFR,
LOC100132287, ATP13A1, ZNF335, NDUFB11, SNRNP200, RXYLT1, MIR1281, ATXN2L, GDE1, IMP4, MED24, PARD6A, PMPCA, BRAP, HECTD4, C19orf44, RPAP1, KAT2A, IST1, ADM5, XRCC3, SETD6, ZBTB39, FBXL15, COX5A,
TUBGCP4, CALML4, METTL2A, SSNA1, ACAD8, H2AC17, SPOCK2, CLDN15, GET4, GALNT12, ARPC5L, RBM38, SSH2, ARFGAP2, WBP2, SLC25A25-AS1, UBN1, LDB1, PYGO2, CIMAP2, DYRK1B, ZFYVE27, NOLC1, SRPK3, SLC30A1,
CRACD, MTND2P28, PGCKA1, PTER, LOC283693, LOC100130093, CHTOP, IQGAP2, GATM, SLC25A5, ZBTB45, RPS6KA1, UQCC1, RBM10, BRI3BP, KHDC4, NDUFB10, UBE2Q1, TTLL13, RPS26, MKS1, LOC100506504, BCL2L2-PABPN1, KLHL3, OGFOD2,
CAMSAP3, TBL3, PNP, MRPL12, TMEM161A, COG8, MIR636, RAD52, SPOUT1, LOC100129534, POGZ, VMO1, TMEM94, CDIPTOSP, DUSP28, ANKHD1-EIF4EBP3, ZNF692, PHF8, LOC145837, CNOT1, SNORA71C, MT-TG, CACHD1, MAPK15, CAPN15,
HNRNPU, DERL3, CNNM4, NOA1, LIG1, EIF4EBP2, ATE1, CCDC57, PABIR2, ERG28, MROH6, RPUSD2, GMIP, SLC25A23, SCOC-AS1, IBA57, TEN1-CDK3, DCTN5, ARID3C, DIPK1B, CSNK1D, STPG3-AS1, ZNRF2P2, PRKD2, DDX55,
DNHD1, TEDC2, ZNF213, STX18-AS1, RDH12, CDCA7, ANO9, SNORD94, EARS2, MBNL3, TAF1, SNORA29, ZNF384, ACBD4, RBBP6, SLC29A1, ANKHD1, PTBP1, KATNIP, SFXN2, AEN, MGC16275, PRXL2A, TBX6, DCTPP1,
TAOK2, CIAO3, ZNF787, PIERCE1, LOC100287808, PKIB, RPP21, SETDB1, PRR22, MEPCE, SNORA5B, ZNF574, JMJD7, TEX19, ZNF263, CNOT3, FBXL19, FAM86EP, CCDC181, GOT2, SRRM2, MORC4, REPS1, HNRNPA2B1, SPRING1,
LUC7L, GCA, ZNF786, SNRNP70, INSR, AFMID, HSD17B7, HNRNPA0, LOC100129931, BAHD1, CATSPER3, RHOT2, AAAS, MZT2B, PARP1, TOP6BL, ZNF678, SLC39A11, SNRPA1, FZD3, SREBF1, HEXIM2, NMT1, TBC1D14, SCAND1,
MTX1, RPLP2, CLEC4A, ESPL1, SMG7, SMG1P2, TBC1D10B, UTP18, MRPL57, TEPSIN, ZNF768, RBM19, ZCCHC8, AGAP5, HDAC6, ZNHIT2, NUFIP2, RESF1, NKRF, SEC16A, NFYC-AS1, DCLRE1A, ITGAL, ATXN7L3, TERT,
NOXA1, PYM1, FBXL16, LOC100507656, LAMTOR2, INTS2, AIFM1, C6orf136, MT-TR, RREB1, MIR1229, SMPD3, PARD6B, PAIP2B, LOC100291105, FUS, SLC25A19, DUS3L, CYP2D7, MOB3B, TRMT1L, CCDC88C, NR2C1, RBM47, NDUFS6,
PTK6, MARVELD2, BOLA1, CDK5RAP3, BMP8B, ZNF500, ABAT, SRRT, DEDD2, UPF1, C1QL3, STRBP, GAA, PRR12, EFNA2
